# MP:0001300 ocular hypertelorism

Organism: Mus musculus
Source: Enrichr library MGI Mammalian Phenotype 2017
Set type: genes associated with a phenotype

Genes (22):
- Alx4 (aristaless-like homeobox 4)
- Arsb (arylsulfatase B)
- Crkl (Crk like proto-oncogene, adaptor protein)
- Ctnnb1 (catenin beta 1)
- Dnmt3b (DNA methyltransferase 3B)
- Fgf9 (fibroblast growth factor 9)
- Fgfr1 (fibroblast growth factor receptor 1)
- Fgfr2 (fibroblast growth factor receptor 2)
- Fgfr3 (fibroblast growth factor receptor 3)
- Frem1 (Fras1 related extracellular matrix protein 1)
- Kras (Kras proto-oncogene, GTPase)
- Limk2 (LIM domain kinase 2)
- Mks1 (MKS transition zone complex subunit 1)
- Mmp2 (matrix metallopeptidase 2)
- Pfas (phosphoribosylformylglycinamidine synthase (FGAR amidotransferase))
- Prickle1 (prickle planar cell polarity protein 1)
- Ptch1 (patched 1)
- Ptpn11 (protein tyrosine phosphatase, non-receptor type 11)
- Raf1 (Raf1 proto-oncogene, serine/threonine kinase)
- Sh3pxd2b (SH3 and PX domains 2B)
- Sos1 (SOS Ras/Rac guanine nucleotide exchange factor 1)
- Tbx15 (T-box 15)
